Gene set: ROR1-AS1
Species: Homo sapiens
Database: Enrichr library lncHUB lncRNA Co-Expression
Set type: genes whose expression correlates most with the named gene across public RNA-seq samples
Resource: https://amp.pharm.mssm.edu/lnchub/

Genes (100):
ABCD1, ADAMTS2, ADAMTS5, ANGPTL2, ANXA5, ARPC1B, BABAM2, BIRC7, BMP1, C8orf48, CALHM2, CALU, CCN5, CD248, CD276, CDIN1, CDK2, CEP295NL, CIRSR, CNIH3, COL6A2, EMILIN2, EMP3, ENTHD1, EVC2,
FAM180B, FAM9C, FBN1, FFAR3, FGF16, FMN1, FSTL1, GBA1, GFRAL, GPR137B, GPR42, GPR85, GPX8, GSTO1, GYPC, HSPA12B, HTRA3, KDELR3, LAMA1, LGALS1, LHFPL2, LOXL2, LUZP4, MC1R, MEDAG,
MELTF, MFAP5, MFSD12, MITF, MMP14, MMP2, MROH2B, NKX2-6, OPN1SW, OR4A16, P3H1, PAGE5, PIGF, PLB1, PLEKHO2, PMEL, PPP1R18, PPP2R3C, PRDM7, PRKD3, PSG2, PTGIS, RAB32, RAB3IL1, RCN3,
RHOQ, ROR1, SH3PXD2B, SLC27A3, SLC45A2, SLC5A4, SNCA, SNX6, TDRD3, TIMP2, TNXB, TP53TG3, TP53TG3B, TP53TG3C, TP53TG3D, TP53TG3E, TP53TG3F, TRAM2, TRPV2, TSPAN10, UCN2, VASH2, VAT1, WIPF1, WIPI1
